# immature cataract

Organism: Mus musculus
Source: Mouse Genome Informatics, Mammalian Phenotype annotations of single-gene genotypes

an early stage cataract in which the lens is partially opaque, absorbs fluid and increases by swelling; the lens is only slightly opaque and the cortex is clear

Genes whose perturbation gives this phenotype (1):
- Cryge (crystallin, gamma E): Cryge<t>/Cryge<t> PMID:1973159

Identifier: MP:0013731
Synonyms: cataracta immatura; immature cataracts
Parent terms: is a cataract
